giant papillary conjunctivitis
Homo sapiens, Harmonizome dataset DISEASES Text-mining Gene-Disease Association Evidence Scores

Set type: disease
Association: gene-disease associations from automated text-mining of biomedical literature
Measurement: association by text-mining

Genes (22):
LTF CCL15 RNASE3 CMA1 CCL13 FPR1 TIMP2 IL6R ICAM1 LYZ CD79A NELFCD CD55 CXCL8 CXCL9 TF CSF2 C5AR1 CD4 GAPDH IL2RA NR3C1
